LUMIRACOXIB
Homo sapiens, DGIdb

Targets (5):
- CYP2C9 (cytochrome P450 family 2 subfamily C member 9): PharmGKB
- HLA-DRB1 (major histocompatibility complex, class II, DR beta 1): PharmGKB
- HLA-DQA1 (major histocompatibility complex, class II, DQ alpha 1): PharmGKB
- HLA-DQB1 (major histocompatibility complex, class II, DQ beta 1): PharmGKB
- PTGS2 (prostaglandin-endoperoxide synthase 2): inhibitor; ChEMBL, GuideToPharmacology, PharmGKB, TEND, TTD, TdgClinicalTrial
